# mmu-miR-452-3p

Organism: Mus musculus
Source: DIANA-TarBase v9

Targets supported by HITS-CLIP (11):
- Rab12 (RAB12, member RAS oncogene family)
- Gltp (glycolipid transfer protein)
- Rbms1 (RNA binding motif, single stranded interacting protein 1)
- Rlf (rearranged L-myc fusion sequence)
- Ap3d1 (adaptor-related protein complex 3, delta 1 subunit)
- Nfil3 (nuclear factor, interleukin 3, regulated)
- Ccdc12 (coiled-coil domain containing 12)
- Arhgef18 (Rho/Rac guanine nucleotide exchange factor 18)
- Uri1 (URI1, prefoldin-like chaperone)
- Alox12b (arachidonate 12-lipoxygenase, 12R type)
- Myadm (myeloid-associated differentiation marker)
